GO term: response to X-ray
Species: Xenopus tropicalis
Database: Gene Ontology annotations
Description: Any process that results in a change in state or activity of a cell or an organism (in terms of movement, secretion, enzyme production, gene expression, etc.) as a result of X-ray radiation. An X-ray is a form of electromagnetic radiation with a wavelength in the range of 10 nanometers to 100 picometers (corresponding to frequencies in the range 30 PHz to 3 EHz).
Identifier: GO:0010165
Synonyms: response to X-ray radiation stimulus
Parent terms: is a response to ionizing radiation
Aspect: biological process
Evidence codes: IBA biological aspect of ancestor; IEA electronic annotation

Genes annotated directly (1):
- xrcc4 (X-ray repair complementing defective repair in Chinese hamster cells 4): acts upstream of or within, IEA | involved in, IBA
